# mitotic spindle pole (GO:0097431)

Organism: Homo sapiens
Source: miEAA, GO Annotations indirect mature

microRNAs (476):
hsa-let-7a-2-3p hsa-let-7a-5p hsa-let-7b-5p hsa-let-7c-3p hsa-let-7c-5p hsa-let-7d-5p hsa-let-7e-5p hsa-let-7f-5p hsa-let-7g-3p hsa-let-7g-5p hsa-let-7i-5p hsa-miR-100-5p hsa-miR-103a-3p hsa-miR-103b hsa-miR-106a-5p hsa-miR-106b-5p hsa-miR-10a-3p hsa-miR-10b-5p hsa-miR-1183 hsa-miR-1208 hsa-miR-122-5p hsa-miR-1226-5p hsa-miR-1229-3p hsa-miR-124-3p hsa-miR-1252-5p
hsa-miR-1253 hsa-miR-1256 hsa-miR-125a-3p hsa-miR-125a-5p hsa-miR-1266-5p hsa-miR-1271-3p hsa-miR-1272 hsa-miR-1273h-5p hsa-miR-1277-5p hsa-miR-128-3p hsa-miR-129-1-3p hsa-miR-129-5p hsa-miR-1290 hsa-miR-1292-3p hsa-miR-1298-3p hsa-miR-1301-3p hsa-miR-1304-3p hsa-miR-1306-5p hsa-miR-130b-3p hsa-miR-130b-5p hsa-miR-132-3p hsa-miR-1322 hsa-miR-1324 hsa-miR-1343-5p hsa-miR-136-5p
hsa-miR-137-3p hsa-miR-138-2-3p hsa-miR-140-3p hsa-miR-140-5p hsa-miR-142-3p hsa-miR-143-5p hsa-miR-148b-3p hsa-miR-149-5p hsa-miR-154-5p hsa-miR-155-5p hsa-miR-15b-5p hsa-miR-16-5p hsa-miR-17-3p hsa-miR-17-5p hsa-miR-181a-5p hsa-miR-181b-5p hsa-miR-181c-5p hsa-miR-181d-5p hsa-miR-182-5p hsa-miR-1827 hsa-miR-183-5p hsa-miR-185-5p hsa-miR-186-3p hsa-miR-186-5p hsa-miR-188-5p
hsa-miR-18a-3p hsa-miR-1910-3p hsa-miR-1911-3p hsa-miR-1911-5p hsa-miR-1914-5p hsa-miR-192-5p hsa-miR-193a-3p hsa-miR-193b-3p hsa-miR-196a-5p hsa-miR-196b-5p hsa-miR-1972 hsa-miR-19a-3p hsa-miR-19b-3p hsa-miR-202-3p hsa-miR-202-5p hsa-miR-205-3p hsa-miR-20a-5p hsa-miR-20b-5p hsa-miR-21-5p hsa-miR-211-3p hsa-miR-212-3p hsa-miR-215-3p hsa-miR-215-5p hsa-miR-218-5p hsa-miR-221-3p
hsa-miR-222-5p hsa-miR-2276-3p hsa-miR-2277-3p hsa-miR-2355-5p hsa-miR-24-3p hsa-miR-2467-3p hsa-miR-25-3p hsa-miR-2682-3p hsa-miR-26b-5p hsa-miR-27b-3p hsa-miR-27b-5p hsa-miR-29a-3p hsa-miR-29b-3p hsa-miR-29c-3p hsa-miR-302a-5p hsa-miR-3065-3p hsa-miR-30a-3p hsa-miR-30b-3p hsa-miR-30c-1-3p hsa-miR-30c-2-3p hsa-miR-30c-5p hsa-miR-30d-3p hsa-miR-30e-3p hsa-miR-3121-3p hsa-miR-3121-5p
hsa-miR-3122 hsa-miR-3126-5p hsa-miR-3127-5p hsa-miR-3135b hsa-miR-3152-5p hsa-miR-3153 hsa-miR-3162-5p hsa-miR-3163 hsa-miR-3167 hsa-miR-3185 hsa-miR-3189-5p hsa-miR-32-3p hsa-miR-32-5p hsa-miR-320a-3p hsa-miR-323a-3p hsa-miR-324-3p hsa-miR-324-5p hsa-miR-328-3p hsa-miR-335-5p hsa-miR-339-5p hsa-miR-33b-3p hsa-miR-340-5p hsa-miR-342-3p hsa-miR-342-5p hsa-miR-34a-5p
hsa-miR-34b-3p hsa-miR-34c-5p hsa-miR-3609 hsa-miR-361-5p hsa-miR-3611 hsa-miR-3612 hsa-miR-3613-5p hsa-miR-3616-3p hsa-miR-363-3p hsa-miR-3651 hsa-miR-3652 hsa-miR-3659 hsa-miR-3660 hsa-miR-3662 hsa-miR-3664-3p hsa-miR-3665 hsa-miR-367-3p hsa-miR-3670 hsa-miR-3671 hsa-miR-3672 hsa-miR-3675-3p hsa-miR-3689a-3p hsa-miR-3689b-3p hsa-miR-3689c hsa-miR-3714
hsa-miR-371a-3p hsa-miR-371b-3p hsa-miR-373-3p hsa-miR-375-3p hsa-miR-377-5p hsa-miR-378a-5p hsa-miR-378j hsa-miR-382-5p hsa-miR-383-3p hsa-miR-3910 hsa-miR-3913-5p hsa-miR-3918 hsa-miR-3919 hsa-miR-3927-3p hsa-miR-3934-3p hsa-miR-3940-5p hsa-miR-3943 hsa-miR-3975 hsa-miR-409-3p hsa-miR-409-5p hsa-miR-423-3p hsa-miR-423-5p hsa-miR-424-3p hsa-miR-4257 hsa-miR-4267
hsa-miR-4271 hsa-miR-4278 hsa-miR-4284 hsa-miR-4290 hsa-miR-4294 hsa-miR-4323 hsa-miR-4326 hsa-miR-4421 hsa-miR-4425 hsa-miR-4427 hsa-miR-4430 hsa-miR-4436b-3p hsa-miR-4438 hsa-miR-4448 hsa-miR-4451 hsa-miR-4458 hsa-miR-4466 hsa-miR-4468 hsa-miR-4470 hsa-miR-4474-5p hsa-miR-4476 hsa-miR-4485-5p hsa-miR-4493 hsa-miR-449b-3p hsa-miR-4500
hsa-miR-4502 hsa-miR-4507 hsa-miR-450a-1-3p hsa-miR-450b-3p hsa-miR-4517 hsa-miR-4518 hsa-miR-4524b-3p hsa-miR-4526 hsa-miR-4536-5p hsa-miR-4537 hsa-miR-4632-5p hsa-miR-4639-3p hsa-miR-4640-5p hsa-miR-4642 hsa-miR-4658 hsa-miR-4662a-5p hsa-miR-4664-5p hsa-miR-4667-3p hsa-miR-4668-3p hsa-miR-4668-5p hsa-miR-4680-3p hsa-miR-4684-5p hsa-miR-4685-5p hsa-miR-4693-5p hsa-miR-4695-5p
hsa-miR-4700-3p hsa-miR-4704-3p hsa-miR-4711-3p hsa-miR-4713-3p hsa-miR-4716-3p hsa-miR-4719 hsa-miR-4721 hsa-miR-4722-5p hsa-miR-4725-3p hsa-miR-4726-5p hsa-miR-4742-3p hsa-miR-4746-3p hsa-miR-4747-5p hsa-miR-4755-3p hsa-miR-4756-3p hsa-miR-4762-5p hsa-miR-4767 hsa-miR-4768-3p hsa-miR-4772-3p hsa-miR-4774-3p hsa-miR-4777-5p hsa-miR-4782-5p hsa-miR-4786-5p hsa-miR-4793-5p hsa-miR-4796-3p
hsa-miR-4798-5p hsa-miR-483-3p hsa-miR-484 hsa-miR-491-5p hsa-miR-493-5p hsa-miR-5007-3p hsa-miR-500a-3p hsa-miR-500a-5p hsa-miR-500b-3p hsa-miR-501-5p hsa-miR-504-3p hsa-miR-505-5p hsa-miR-506-3p hsa-miR-5089-5p hsa-miR-509-3p hsa-miR-510-5p hsa-miR-511-3p hsa-miR-515-3p hsa-miR-5186 hsa-miR-5187-3p hsa-miR-518c-5p hsa-miR-518d-5p hsa-miR-518e-5p hsa-miR-518f-5p hsa-miR-5196-3p
hsa-miR-5196-5p hsa-miR-5197-3p hsa-miR-519a-3p hsa-miR-519a-5p hsa-miR-519b-3p hsa-miR-519b-5p hsa-miR-519c-3p hsa-miR-519c-5p hsa-miR-519d-3p hsa-miR-519e-3p hsa-miR-520a-5p hsa-miR-520c-5p hsa-miR-520d-5p hsa-miR-522-5p hsa-miR-523-5p hsa-miR-524-5p hsa-miR-525-5p hsa-miR-526a-5p hsa-miR-526b-3p hsa-miR-526b-5p hsa-miR-539-5p hsa-miR-541-5p hsa-miR-545-5p hsa-miR-548ad-3p hsa-miR-548ah-5p
hsa-miR-548as-3p hsa-miR-550a-3-5p hsa-miR-550a-5p hsa-miR-550b-3p hsa-miR-5586-5p hsa-miR-564 hsa-miR-5680 hsa-miR-5687 hsa-miR-569 hsa-miR-5691 hsa-miR-5693 hsa-miR-5698 hsa-miR-5699-3p hsa-miR-570-3p hsa-miR-5706 hsa-miR-574-5p hsa-miR-578 hsa-miR-580-5p hsa-miR-581 hsa-miR-605-3p hsa-miR-605-5p hsa-miR-6080 hsa-miR-6081 hsa-miR-6086 hsa-miR-609
hsa-miR-6126 hsa-miR-615-3p hsa-miR-625-5p hsa-miR-626 hsa-miR-629-5p hsa-miR-635 hsa-miR-6499-3p hsa-miR-650 hsa-miR-6504-3p hsa-miR-6511a-5p hsa-miR-6513-5p hsa-miR-657 hsa-miR-660-3p hsa-miR-665 hsa-miR-6721-5p hsa-miR-6726-3p hsa-miR-6728-5p hsa-miR-6731-5p hsa-miR-6732-5p hsa-miR-6733-5p hsa-miR-6734-5p hsa-miR-6735-5p hsa-miR-6736-3p hsa-miR-6739-5p hsa-miR-6741-3p
hsa-miR-6748-3p hsa-miR-675-5p hsa-miR-6753-5p hsa-miR-6757-5p hsa-miR-6760-3p hsa-miR-6769a-3p hsa-miR-6771-3p hsa-miR-6773-3p hsa-miR-6774-5p hsa-miR-6776-5p hsa-miR-6777-3p hsa-miR-6778-3p hsa-miR-6779-3p hsa-miR-6779-5p hsa-miR-6780a-5p hsa-miR-6780b-5p hsa-miR-6781-3p hsa-miR-6782-3p hsa-miR-6782-5p hsa-miR-6788-5p hsa-miR-6790-5p hsa-miR-6791-3p hsa-miR-6794-3p hsa-miR-6794-5p hsa-miR-6796-3p
hsa-miR-6798-5p hsa-miR-6800-3p hsa-miR-6804-5p hsa-miR-6805-3p hsa-miR-6805-5p hsa-miR-6808-5p hsa-miR-6809-5p hsa-miR-6816-3p hsa-miR-6823-5p hsa-miR-6829-3p hsa-miR-6831-5p hsa-miR-6834-5p hsa-miR-6836-3p hsa-miR-6837-5p hsa-miR-6839-3p hsa-miR-6839-5p hsa-miR-6840-3p hsa-miR-6847-3p hsa-miR-6849-3p hsa-miR-6854-5p hsa-miR-6861-5p hsa-miR-6864-3p hsa-miR-6865-3p hsa-miR-6869-5p hsa-miR-6873-5p
hsa-miR-6875-5p hsa-miR-6876-3p hsa-miR-6876-5p hsa-miR-6878-5p hsa-miR-6879-3p hsa-miR-6879-5p hsa-miR-6890-3p hsa-miR-6893-5p hsa-miR-6895-5p hsa-miR-7-5p hsa-miR-7112-3p hsa-miR-7112-5p hsa-miR-7113-5p hsa-miR-7151-3p hsa-miR-7152-5p hsa-miR-744-5p hsa-miR-760 hsa-miR-766-3p hsa-miR-769-3p hsa-miR-769-5p hsa-miR-7705 hsa-miR-7843-5p hsa-miR-7844-5p hsa-miR-7845-5p hsa-miR-7849-3p
hsa-miR-7854-3p hsa-miR-7975 hsa-miR-7977 hsa-miR-8055 hsa-miR-8076 hsa-miR-8081 hsa-miR-8085 hsa-miR-8485 hsa-miR-876-5p hsa-miR-877-3p hsa-miR-877-5p hsa-miR-885-3p hsa-miR-887-5p hsa-miR-891a-3p hsa-miR-9-5p hsa-miR-92a-1-5p hsa-miR-92a-3p hsa-miR-92b-3p hsa-miR-93-3p hsa-miR-93-5p hsa-miR-939-5p hsa-miR-940 hsa-miR-942-3p hsa-miR-98-5p hsa-miR-99a-3p
hsa-miR-99b-3p
